Relations of Homo sapiens TMEM38B in curated interaction databases, through Pathway Commons

TMEM38B interacts with ABHD5 (IntAct/BioGRID) [PMID 28514442, 33961781]; AQP1 (IntAct/BioGRID) [PMID 32296183]; ATP2A1 (BioGRID) [PMID 34079125]; B3GAT1 (BioGRID) [PMID 34079125]; BCAP31 (BioGRID) [PMID 34079125]; C3orf18 (BioGRID) [PMID 33961781]; CA9 (BioGRID) [PMID 28692057]; CCDC47 (BioGRID) [PMID 35271311]; CD3D (BioGRID) [PMID 33961781]; CFTR (IntAct) [PMID 36012204]; CKAP4 (BioGRID) [PMID 34079125]; CLTA (BioGRID) [PMID 35271311]; COPA (BioGRID) [PMID 35271311]; COPE (BioGRID) [PMID 35271311]; COX4I1 (BioGRID) [PMID 33961781]; CRELD1 (BioGRID) [PMID 33961781]; CYB5B (BioGRID) [PMID 33961781]; DERL1 (BioGRID) [PMID 34079125]; DHFR2 (BioGRID) [PMID 34079125]; ELAVL1 (BioGRID) [PMID 19322201]; EMD (BioGRID) [PMID 34079125]; ERGIC1 (BioGRID) [PMID 34079125]; FAM241A (BioGRID) [PMID 35271311]; GAPDHS (BioGRID) [PMID 33961781]; GJD3 (BioGRID) [PMID 34079125].
TMEM38B interacts with HINT3 (BioGRID) [PMID 33961781]; HSD17B11 (BioGRID) [PMID 34079125]; KCNA2 (BioGRID) [PMID 33961781]; KCNK3 (IntAct) [PMID 36012204]; LAMP2 (BioGRID) [PMID 34079125]; LAMP3 (BioGRID) [PMID 34079125]; LMAN1L (BioGRID) [PMID 33961781]; LRCH1 (BioGRID) [PMID 33961781]; LRRC25 (BioGRID) [PMID 33961781]; LRRC59 (BioGRID) [PMID 34079125]; LRRTM2 (IntAct/BioGRID) [PMID 26186194, 28514442, 33961781]; MARCKS (BioGRID) [PMID 34079125]; NCLN (BioGRID) [PMID 35271311]; NIPAL1 (BioGRID) [PMID 33961781]; OSBPL8 (BioGRID) [PMID 33961781]; OTULINL (BioGRID) [PMID 31056421]; PACC1 (IntAct/BioGRID) [PMID 28514442, 33961781]; PBXIP1 (BioGRID) [PMID 33961781]; POLR1D (BioGRID) [PMID 35271311]; PTPN1 (BioGRID) [PMID 32877691]; RAB7A (BioGRID) [PMID 34432599]; RNF4 (BioGRID) [PMID 29180619]; RPN1 (BioGRID) [PMID 34079125]; RPN2 (BioGRID) [PMID 34079125]; SEC61B (BioGRID) [PMID 32788342, 34079125].
TMEM38B interacts with SEC62 (BioGRID) [PMID 34079125]; SLC51B (BioGRID) [PMID 33961781]; SLC5A6 (BioGRID) [PMID 33961781]; SSR1 (BioGRID) [PMID 34079125]; ST7 (BioGRID) [PMID 29395067]; TACR3 (BioGRID) [PMID 33961781]; TCTN2 (IntAct/BioGRID) [PMID 26638075]; TCTN3 (IntAct/BioGRID) [PMID 26638075]; TGOLN2 (BioGRID) [PMID 35696571]; TRIM25 (BioGRID) [PMID 29117863]; VAPA (IntAct/BioGRID) [PMID 28514442, 33961781].